Organism: Homo sapiens
Source: DisGeNET, curated associations
Class: Neoplastic Process

Associated genes (4):
- BRAF (B-Raf proto-oncogene, serine/threonine kinase): score 0.50; GENOMICS_ENGLAND; 1 papers
- NRAS (NRAS proto-oncogene, GTPase): score 0.50; GENOMICS_ENGLAND; 2 papers
- NF1 (neurofibromin 1): score 0.30; CTD; 1 papers
- SUZ12 (SUZ12 polycomb repressive complex 2 subunit): score 0.30; CTD; 1 papers

Disease: Melanocytic nevus
UMLS: C0027962
